Organism: Homo sapiens
Source: Harmonizome dataset GAD Gene-Disease Associations
Set type: disease
Association: gene-disease associations curated from genetic association studies
Measurement: genetic association by data aggregation from genome-wide association and other genetic association studies

Genes (171):
CMC2 OVGP1 PLPP4 MAN2A1 OR5BE1P OR5BN1P CRYGC PAMR1 IL22 LAMA1 KCNK2 TBC1D7 ALS2 CDH19 P3H2 CIMAP3 CENPN CRYGEP SORCS1 SH3GL2 GNE MSR1 MYPN HABP2 GRM7
RNASE6 RASSF5 OR10A2 SLC24A3 KL CASP7 SALL4 SERPINA9 RELN SNAP25 SRGAP3 WWOX GCSH ASB17 BANF2 KLHL38 TGFBI FLJ45825 CPNE4 PRNT MAML2 MCPH1 OR8H3 RNF144A GTSF1L
RGS6 AGPAT5 PKP1 IL26 GRIN2A ANXA13 RIMS2 IQGAP2 CCIN OR5BN2P PCSK2 ZNF299P PELI2 DNAH11 ATP5PB PTPRD GLIPR2 ZNF365 PTPRT RORA OR10A5 RYR3 CCDC25 ARMH4 CES1P1
CDH13 KCNK18 ATMIN PPP2R2B PLEKHS1 ITPR2 NRAP LGTN OR8J3 ATP8A1 MYO18B C16orf46 CTNNA3 CRYGD SLC18A2 QSOX1 TEK ARMC3 SERPINA11 GFOD1 PRND RAD18 SYT13 SEPTIN11 EDDM3B
DAB1 LMCD1 DAPK1 CRYGA OR5AQ1P SEC11C OR5J1P GRM5 OR8I4P ROR1 MTHFSD GRP USH2A LRRTM3 AKAP13 FOXF1 CRYGB RBFOX1 CTNNA2 EQTN CLTA OR8I2 MROH7 STARD13 MAP3K7
RBMS3 ELMO1 CERKL SLC1A1 GLIS3 CLIC5 CACNB2 MRPS7P1 KCND3 PKD1L2 LPP ACOT11 PCDH15 RASSF2 HSBP1 CLSTN2 COMT BFSP1 SAXO6 SLC23A2 PCNX1 CSMD1 PRDM11 WDFY4 PHACTR1
F2RL2 IFNG RIN3 SNCAIP SPATA6L OR8H2 CDCA7L RPS27AP2 OR5AS1 WDR77 THSD4 SGCZ SUPT3H EDDM3A FDX1 MPP4 ITGA4 UNC5D CAT MRPS18CP2 SLC1A2

Set: smoking cessation
Discontinuation of the habit of smoking, the inhaling and exhaling of tobacco smoke. (Experimental Factor Ontology, EFO_0004319)
